four-way junction DNA binding (GO:0000400)
Mus musculus, miEAA, GO Annotations indirect mature

microRNAs (95):
- mmu-miR-149-5p
- mmu-miR-466a-5p
- mmu-miR-669m-5p
- mmu-miR-466d-5p
- mmu-miR-290a-5p
- mmu-miR-1187
- mmu-miR-466n-5p
- mmu-miR-181a-5p
- mmu-miR-467f
- mmu-miR-148b-3p
- mmu-miR-181d-5p
- mmu-miR-128-3p
- mmu-miR-17-5p
- mmu-miR-466e-3p
- mmu-miR-1195
- mmu-miR-3082-5p
- mmu-miR-3470b
- mmu-miR-466q
- mmu-miR-136-5p
- mmu-miR-466l-5p
- mmu-miR-466i-3p
- mmu-miR-669m-3p
- mmu-miR-324-3p
- mmu-miR-29c-3p
- mmu-miR-24-3p
- mmu-miR-6715-3p
- mmu-miR-871-5p
- mmu-miR-7b-5p
- mmu-miR-669f-3p
- mmu-miR-881-3p
- mmu-miR-804
- mmu-miR-511-3p
- mmu-miR-466n-3p
- mmu-miR-297c-5p
- mmu-miR-5104
- mmu-miR-362-3p
- mmu-miR-181c-5p
- mmu-miR-452-3p
- mmu-miR-30e-5p
- mmu-miR-466i-5p
- mmu-miR-132-3p
- mmu-miR-148a-3p
- mmu-miR-337-3p
- mmu-miR-669c-3p
- mmu-miR-216b-5p
- mmu-miR-543-3p
- mmu-miR-466p-5p
- mmu-miR-466m-5p
- mmu-miR-212-3p
- mmu-miR-3073a-5p
- mmu-miR-216a-5p
- mmu-miR-297b-5p
- mmu-miR-495-3p
- mmu-miR-466j
- mmu-miR-466e-5p
- mmu-miR-10b-5p
- mmu-miR-466h-5p
- mmu-miR-3059-5p
- mmu-miR-466d-3p
- mmu-miR-6997-3p
- mmu-miR-152-3p
- mmu-miR-5125
- mmu-miR-743a-3p
- mmu-miR-467g
- mmu-miR-181b-5p
- mmu-miR-3089-5p
- mmu-miR-139-5p
- mmu-miR-292a-5p
- mmu-miR-759
- mmu-miR-297a-5p
- mmu-miR-362-5p
- mmu-miR-297b-3p
- mmu-miR-466f-3p
- mmu-miR-466a-3p
- mmu-miR-466k
- mmu-miR-329-3p
- mmu-miR-21a-5p
- mmu-miR-3085-3p
- mmu-miR-3064-5p
- mmu-miR-339-5p
- mmu-miR-5135
- mmu-miR-1896
- mmu-miR-1192
- mmu-miR-665-3p
- mmu-miR-3473c
- mmu-miR-10a-5p
- mmu-miR-223-3p
- mmu-miR-328-3p
- mmu-miR-582-3p
- mmu-miR-743b-3p
- mmu-miR-142a-3p
- mmu-miR-22-3p
- mmu-miR-3110-5p
- mmu-miR-1198-5p
- mmu-miR-1264-3p
